Structure: esophageal visceral muscle primordium
Species: Drosophila melanogaster
Database: Alliance of Genome Resources curated wild-type expression
Description: Primordium that develops into the esophageal visceral muscle. It develops from an anterior region of the secondary head mesoderm (de Velasco et al., 2006).
Identifier: FBbt:10005336
Synonyms: head visceral muscle primordium
Parent terms: is a developing embryonic structure; is a primordium; is a head mesoderm derivative; part of foregut visceral muscle primordium

Genes expressed here (19):
- Act87E (Actin 87E): (embryonic stage 11, RNA in situ); (embryonic stage 12, RNA in situ)
- bin (biniou): (embryonic stage 11, RNA in situ); (embryonic stage 12, RNA in situ)
- CG14687 (uncharacterized protein): (embryonic stage 12, RNA in situ); (embryonic stage 11, RNA in situ)
- CG17124 (uncharacterized protein): (embryonic stage 12, RNA in situ); (embryonic stage 11, RNA in situ)
- CG32813 (uncharacterized protein): (embryonic stage 11, RNA in situ); (embryonic stage 12, RNA in situ)
- CG4497 (uncharacterized protein): (embryonic stage 11, RNA in situ); (embryonic stage 12, RNA in situ)
- CG9416 (uncharacterized protein): (embryonic stage 11, RNA in situ); (embryonic stage 12, RNA in situ)
- Ctps (CTP synthase): (embryonic stage 12, RNA in situ); (embryonic stage 11, RNA in situ)
- emei (emei): (embryonic stage 9, RNA in situ); (embryonic stage 11, RNA in situ); 2 more
- Fas3 (Fasciclin 3): (embryonic stage 12, RNA in situ); (embryonic stage 11, RNA in situ)
- Him (Holes in muscle): (embryonic stage 11, RNA in situ); (embryonic stage 12, RNA in situ)
- Ndg (Nidogen): (embryonic stage 14, RNA in situ) PMID:30567930
- NetA (Netrin-A): (embryonic stage 12, RNA in situ); (embryonic stage 11, RNA in situ)
- nop5 (nop5): (embryonic stage 11, RNA in situ); (embryonic stage 12, RNA in situ); 2 more
- Pdss2 (Decaprenyl diphosphate synthase subunit 2): (embryonic stage 11, RNA in situ); (embryonic stage 12, RNA in situ)
- Pnn (Pinin): (embryonic stage 12, RNA in situ); (embryonic stage 11, RNA in situ)
- SdhA (Succinate dehydrogenase, subunit A (flavoprotein)): (embryonic stage 12, RNA in situ); (embryonic stage 11, RNA in situ)
- slim (scruin like at the midline): (embryonic stage 11, RNA in situ); (embryonic stage 12, RNA in situ)
- tko (technical knockout): (embryonic stage 11, RNA in situ); (embryonic stage 12, RNA in situ)
